# ZNF835 (zinc finger protein 835)

Organism: Homo sapiens
Source: ChEA3 tissue library, heart
Content: genes co-expressed with the factor in samples of this tissue

Co-expressed genes (300):
ETFBKMT, PRXL2C, MTFMT, SFMBT1, FEM1A, MED9, GPR157, KLHL36, PCBD2, RDH13, INSR, NDUFA9, RGS9BP, OLFML2A, PDZRN3, PXMP4, PDZD2, MRPS30, GUCD1, PPP1R3D, PARVB, STXBP6, TSHZ1, NR3C2, GAS7,
SLC48A1, PPARA, IBA57, TRUB2, TRAK1, CIPC, KBTBD12, CKM, ANKRD9, NFIA, IDH2, PPARGC1B, THRB, COX10, PLEKHA3, LRRC28, IQSEC1, COQ8A, RPL3L, RASAL2, TSPYL5, FITM2, LDAF1, BCL2L13, CPT1B,
HADHA, LONRF2, NR1I3, TRAPPC5, USP13, DUSP3, MRPS17, TCP11L2, PAIP2B, LDLRAD4, AKAP1, PDCD6IPP2, GALNT17, CLUH, SATB1, TMLHE, NHLRC2, RAB12, TARS3, ANK2, FAM217B, PCDHGA3, YAF2, RNF180, IMMP2L,
APPL1, TBC1D4, AMIGO1, FGD4, PRKAR2A, CKMT2, IP6K3, SLC1A2, RRAGD, ASB11, BKGD, VWA8, NFS1, ZC3H12C, LRRC57, GTPBP8, PHC3, RPS6KL1, PDE12, ZYG11B, NT5C1A, OSBPL1A, KANK1, AFG1L, CLCN4,
NCOA2, TACC2, COX5B, B3GLCT, PLIN4, PRRG4, PRKAA2, PLD1, PGM5, PTGR3, MTMR9, CYC1, FAM76A, SRL, AKAP19, SLC25A4, METTL21A, SCN5A, SDHAF4, PURA, ACSS1, ADRB1, LRIG1, NDUFS1, UPB1,
VPS13D, ZBTB25, MYOM2, CIITA, CPEB3, SDHA, ASB8, C3orf70, AS3MT, SNRNP35, ALDH6A1, AIG1, ACSS3, SMARCA2, ADPRHL1, KIF16B, LURAP1, OGDH, MGST3, ITIH5, CTNND2, MMRN2, SMIM12, GPR155, EPN2,
NDUFAF6, TNXB, PLCL1, THSD4, PEAK3, GINS3, MITF, UBL4A, MRPL57, ZNF527, MGST2, PCDHGA2, CHKB-CPT1B, AKAP6, ECHDC3, LRRC14B, FRY, BTBD9, MRPS18B, CES2, FXN, CAND2, DNAAF9, LNPEP, GFOD1,
FABP3, C1orf21, RILP, AR, PCDH12, ACACB, FBXW7, ARPIN, PROB1, PLA2G4C, SAR1B, CD300LG, VAPA, NDRG4, MOCS1, TINAGL1, SAMD4A, MPC2, SAP30L, FBXO40, DENND1B, ATP1A2, DIPK2B, COQ6, SESN1,
SFXN4, ZZEF1, CRY2, DNAJC15, MRPS27, NNT, UBE2D4, SRRD, DGKG, TMEM192, PGR, KANK2, CTC-479C5.12, SIDT1, JPH2, MAPT, ARMC2, KLHL38, PHACTR1, SLC27A1, HADHB, TMEM220, FBXL17, PLPP7, MINDY1,
PFKM, STARD8, KCNJ11, HMOX2, ARHGEF37, CACUL1, TNNC1, LRRC47, SCO1, KBTBD13, ARHGEF10L, TNS1, SFMBT2, SLC37A2, BICD2, FHL2, ACOT2, PTER, DYRK1A, ETFA, FDX1, MFN2, C3orf18, FARS2, CASQ2,
ACSS2, EMILIN3, SGCD, NLRC3, SLC2A12, CAV3, KLHL30, COX18, MARCHF2, ST8SIA4, TOB2, OBSCN, CLNK, MEFV, ACO2, KLF15, AP3S2, ST3GAL1, SLC52A3, KBTBD3, THRA, GIMAP6, KCNA2, TMCC1, ST6GALNAC2,
BBIP1, RGMA, MYO18B, PEX13, ABCC9, KCNE1, WFS1, DUSP28, ARHGAP27, MLANA, ARL5A, ACAA2, FFAR4, KIR3DX1, PLPBP, ZBTB20, HSPA12B, PCDHGB8P, COBL, FAABTP, ATP8A1, PAQR9, TMEM38B, TUSC1, PGPEP1
